Ala-tRNA(Thr) deacylase activity
Homo sapiens, Gene Ontology annotations

Catalysis of the reaction: L-alanyl-tRNA(Thr) + H2O = tRNA(Thr) + L-alanine + H+.

Identifier: GO:0106105
Synonyms: L-alanyl-tRNA(Thr) deacylase
Parent terms: is a aminoacyl-tRNA deacylase activity
Aspect: molecular function
Evidence codes: IDA direct assay; IEA electronic annotation

Genes annotated directly (1):
- DTD2 (D-aminoacyl-tRNA deacylase 2): enables, IDA PMID:29410408; IEA
